abdominal 6 ventral denticle belt
Drosophila melanogaster, FlyBase phenotype annotations (phenotypic class, or the anatomical structure affected)

Any ventral denticle belt (FBbt:00005201) that is part of some abdominal segment 6 (FBbt:00000027).

Identifier: FBbt:00002926
Parent terms: is a abdominal ventral denticle belt; part of larval abdominal segment 6

Genes whose perturbation gives this phenotype (39):
- nkd (naked cuticle): nkd<2> PMID:8287799
- slp2 (sloppy paired 2): slp2<hs.PC> (embryonic stage) PMID:8022780
- sgg (shaggy): sgg<M11> PMID:8107779
- hh (hedgehog): hh<8> PMID:8287799; hh<11> PMID:8287799; hh<3> PMID:8287799; 2 more
- Cdk4 (Cyclin-dependent kinase 4): Cdk4<3> (germline clone, rescuable maternal effect) PMID:12586062
- tkv (thickveins): tkv<4> (maternal effect) PMID:8044837
- Egfr (Epidermal growth factor receptor): Egfr<f1> PMID:8406000
- Gug (Grunge): Gug<3L-22-3> (germline clone, maternal effect)
- abd-A (abdominal A): abd-A<S1> PMID:3929021; abd-A<HC7JA1-GAL4> PMID:21276241; abd-A<S2> PMID:3929021
- gsb-n (gooseberry-neuro): gsb-n<hs.P> (embryonic stage) PMID:7906390
- slp1 (sloppy paired 1): slp1<hs.PC> (embryonic stage) PMID:8022780
- arm (armadillo): arm<25B> PMID:7906389
- dsh (dishevelled): dsh<477> PMID:7906389; dsh<3> PMID:8288125; dsh<477> (germline clone) PMID:7906389
- bcd (bicoid): bcd<A52-56.Tag:HA> PMID:11923203; bcd<+t8> PMID:9118810
- D (Dichaete): D<96> PMID:8951062; D<87> PMID:8951062
- gsb (gooseberry): gsb<hs.PBH> (embryonic stage) PMID:7906390; gsb<hs.PBH> (heat sensitive) PMID:8223460
- hop (hopscotch): hop<2> PMID:9784499
- wg (wingless): wg<l-8> PMID:8287799; wg<l-17> PMID:8287799; wg<hs.PN> PMID:7906389; 1 more
- fs(2)mel4 (female sterile (2) maternal effect lethal 4): fs(2)mel4<2> (maternal effect); fs(2)mel4<1> (maternal effect)
- prd (paired): prd<hs.PL> (embryonic stage) PMID:7906390; prd<unspecified>
- vcg: vcg<1>
- hry (hairy): hry<VP16.1-268.hs> PMID:9003784; hry<unspecified>
- en (engrailed): en<4> PMID:3151689; en<58> PMID:8287799; en<6> PMID:3151689; 1 more
- nanos (nanos): nanos<bcd.3UTR> (maternal effect) PMID:1423595
- Stat92E (Signal-transducer and activator of transcription protein at 92E): Stat92E<06346> PMID:9784499
- ftz (fushi tarazu): ftz<hs.PS> PMID:4079981; ftz<Δ151-209.αTub84B> PMID:14654217
- Ino80 (INO80 complex subunit): Ino80<Δ4> PMID:20545766
- por (porcupine): por<PB16> PMID:7906389
- cnc (cap-n-collar): cnc<B.hs> (heat sensitive) PMID:9778513
- vah: vah<1>
- gt (giant): gt<YA82> PMID:9729485; gt<XH> PMID:2504582
- scw (screw): scw<5> PMID:7958918
- fs(2)mel2 (female sterile (2) maternal effect lethal 2): fs(2)mel2<1>
- ptc (patched): ptc<8> PMID:8287799; ptc<8> PMID:1653907; ptc<4> PMID:8287799; 2 more
- cype (cyclope): cype<03771> (maternal effect)
- smo (smoothened): smo<unspecified>
- pck (pickel): pck<EA97> PMID:8510653
- oc (ocelliless): oc<otd-YH13>
- Abd-B (Abdominal B): Abd-B<S2> PMID:3929021; Abd-B<r.hs> PMID:8105875; Abd-B<S4> PMID:3929021; 2 more
